Organism: Schizosaccharomyces pombe
Source: PomBase single-locus phenotype annotations

Genes whose perturbation gives this phenotype (1):
- myo1 (myosin I myo1): myo1-S361A (amino_acid_mutation, Not assayed or wild type, microscopy) PMID:19808887

Phenotype: abnormal membrane raft distribution
A cell phenotype observed in the vegetative growth phase of the life cycle in which membrane raft distribution, i.e. the process that establishes the spatial arrangement of membrane rafts within a cellular membrane, is abnormal.
Identifier: FYPO:0006121
Synonyms: abnormal lipid raft distribution; abnormal membrane raft distribution during vegetative growth
Parent terms: is a localization phenotype during vegetative growth; is a abnormal cellular process during vegetative growth
